Set: Increased Blood Urea Nitrogen Level (MP:0005565)
Species: Mus musculus
Database: Enrichr library KOMP2 Mouse Phenotypes 2022
Set type: genes associated with a phenotype
Resource: https://www.mousephenotype.org/

Genes (141):
Abcc5 Acbd5 Acox3 Adcy6 Adipor1 Angptl1 App Aqp3 Arl8b Atf2 Atp8a1 Baz2a Bhlhe40 C1ql3 Camk1d Camkmt Cbx6 Ccdc106 Ccdc92 Cfap61 Cgnl1 Chchd10 Cimip2b Clcnkb Cldn11
Cntn3 Col4a5 Crybg1 Cttnbp2nl Cul9 Cyp17a1 Cyp19a1 Daam1 Dcaf8 Dip2b Dlgap4 Dll1 Dnase1l2 Dop1b Dph6 Dscc1 Duoxa2 Elmod1 Ermn Fads6 Fbxw8 Fgf20 Ficd Gimap6 Gm2a
Gmppa Gnao1 Gnptab Gpr176 Gria1 Hddc2 Id2 Ido1 Ift80 Ints9 Itch Kcne1 Kcnq3 Kctd1 Kctd15 Kics2 Kmt2e Krt32 Lmod3 Lonrf2 Lrba Lyn Lypd3 Lypd6b Macrod2
Gckr Mapkbp1 Mecom Mgmt Mpv17 Mtarc1 Mtmr2 Myl12b Myo7a Nanos2 Ncald Ndrg4 Nexmif Nos3 Nrxn2 Nt5dc2 Nudcd3 Pdcd6ip Pde7b Pdzd8 Pkd2l2 Pkig Pak1 Pmm2 Ppia
Ppp2r5c Ppp3ca Ppt2 Prkra Pthlh Pttg1ip Pwwp3a Retreg3 Rhou Ruvbl1 Samd3 Scarb2 Sec24a Senp1 Setd1a Sgsh Sinhcaf Slc12a1 Slc16a4 Slc25a4 Slc7a2 Sms Snx3 Sptssb Stx11
Stx6 Syt4 Tbl1xr1 Tedc1 Thra Tmem86a Tmigd1 Tmprss15 Tnfaip1 Trabd2b Trip13 Ubl7 Umod Usp1 Vsig4 Wiz
